Disease: beta thalassemia
Species: Mus musculus
Database: Rat Genome Database disease ontology annotations
Description: A thalassemia characterized by the reduced or absent synthesis of the beta globin chains of hemoglobin.
Identifier: DOID:12241
Synonyms: Beta-thalassemia, lermontov type; beta thalassemias; beta Type Microcytemia; beta Type Microcytemias; beta Type Thalassemia; beta Type Thalassemias
Parent terms: is a thalassemia
Child terms with annotated genes: autosomal dominant beta thalassemia (1); beta-thalassemia major (4); beta-thalassemia intermedia (1); delta beta-thalassemia (3); X-linked thrombocytopenia with beta-thalassemia (1)
Evidence codes: EXP inferred from experiment; IAGP association of genotype and phenotype; IEP expression pattern; ISO sequence orthology

Genes annotated directly (35):
- Abcc6 (ATP-binding cassette, sub-family C member 6): IEP PMID:21281810
- Apob (apolipoprotein B): ISO PMID:9180253
- Apoe (apolipoprotein E): ISO PMID:22705320
- Bcl11a (BCL11 transcription factor A): ISO PMID:22258351 | severity, ISO PMID:23541515; ISO PMID:25751242 | treatment, ISO PMID:25574177
- Cacna1h (calcium channel, voltage-dependent, T type, alpha 1H subunit): ISO from CTD PMID:31542421
- Cad (carbamoyl-phosphate synthetase 2, aspartate transcarbamylase, and dihydroorotase): ISO from CTD PMID:38827
- Cfb (complement factor B): ISO PMID:6914868
- Col1a1 (collagen, type I, alpha 1): ISO PMID:12803121
- Dhodh (dihydroorotate dehydrogenase): ISO from CTD PMID:38827
- Epo (erythropoietin): ISO from CTD PMID:16225658
- Gata1 (GATA binding protein 1): treatment, ISO PMID:16696909
- Gh (growth hormone): treatment, ISO PMID:2045623
- Gsr (glutathione reductase): ISO PMID:20126808
- Gstt1 (glutathione S-transferase, theta 1): susceptibility, ISO PMID:19838709
- H2-Ab1 (histocompatibility 2, class II antigen A, beta 1): ISO PMID:12513847
- Hamp (hepcidin antimicrobial peptide): ISO from CTD PMID:16755567; ISO PMID:23905873 | treatment, IEP PMID:17299088
- Hba-a2 (hemoglobin alpha, adult chain 2): ISO from ClinVar PMID:11410420; ISO from CTD PMID:17292142
- Hbb-b1 (hemoglobin, beta adult major chain): EXP from CTD PMID:17018382; IAGP from MouseDO; ISO from OMIM; 12 more | treatment, ISO PMID:16631345
- Hbb-b2 (hemoglobin, beta adult minor chain): EXP from CTD PMID:17018382; ISO PMID:6280057; ISO PMID:6457059
- Hbs1l (Hbs1-like (S. cerevisiae)): ISO PMID:18839276
- Hfe (homeostatic iron regulator): ISO PMID:14703689; ISO PMID:17160266
- Hp (haptoglobin): ISO PMID:22885163
- Igfbp3 (insulin-like growth factor binding protein 3): ISO PMID:9666877
- Il1a (interleukin 1 alpha): ISO PMID:21576933
- Il6 (interleukin 6): ISO PMID:23905873
- Klf1 (Kruppel-like transcription factor 1 (erythroid)): IAGP from MouseDO
- Lcn2 (lipocalin 2): ISO from CTD PMID:16755567
- Pjvk (pejvakin): ISO from ClinVar PMID:17301963
- Pon1 (paraoxonase 1): ISO PMID:26608512
- Tert (telomerase reverse transcriptase): ISO PMID:18466174
- Tfr2 (transferrin receptor 2): IEP PMID:16755567; ISO from CTD PMID:16755567
- Tfrc (transferrin receptor): IEP PMID:16755567; ISO from CTD PMID:16755567
- Tnf (tumor necrosis factor): ISO PMID:19103526
- Tnnt2 (troponin T2, cardiac): ISO from ClinVar PMID:10085122
- Umps (uridine monophosphate synthetase): ISO from CTD PMID:38827

Shown not to apply (1):
- Hfe : no association, ISO PMID:17160266

Further genes annotated to more specific terms (2):
Hbb-bh1 Ins2
